Organism: Danio rerio
Source: FishEnrichr library GO Biological Process 2018
Set type: genes annotated to a Gene Ontology biological process

Genes (45):
ache, actn2b, arhgef11, chrnd, cmlc1, csrp3, cxcr4a, desma, dnajb6b, epb41a, epb41b, flii, frmd3, frmd5b, frmd6, gna13a, gna13b, hmcn2, hs3st1l1, itgb1b, lmod1a, lmod1b, lmod3, mef2aa, mybpc2a,
mybpc2b, mylk3, mylka, mylkb, myom1a, myom1b, myot, obsl1a, obsl1b, pgm5, prox1a, rhoab, slc8a1a, smo, tmod1, tmod2, tmod4, tnnt2a, tnnt2b, wdr1

Gene list: obscnb
